# cd47

Organism: Homo sapiens
Source: Harmonizome dataset GeneRIF Biological Term Annotations
Set type: biological term
Association: gene-biological term associations from literature-supported statements describing functions of genes
Measurement: association by literature curation

CD47 molecule. This gene encodes a membrane protein, which is involved in the increase in intracellular calcium concentration that occurs upon cell adhesion to extracellular matrix. The encoded protein is also a receptor for the C-terminal cell binding domain of thrombospondin, and it may play a role in membrane transport and signal transduction. This gene has broad tissue distribution, and is reduced in expression on Rh erythrocytes. Alternatively spliced transcript variants have been found for this gene. [provided by RefSeq, Jul 2010] (NCBI Entrez Gene Database, 961)

Genes (30):
FAS, F2RL1, ITGA4, ICAM4, SFTPD, CTSS, ITGAL, CD47, ADAM12, ITGAV, MYH9, CD59, ITGB1, ITGB2, ITGA2B, COMP, CDKN2A, CALR, EPB42, RHOD, CAV1, SIRPG, MIR141, KDR, UHRF1,
THBS1, CR1, RHAG, ITGB3, SIRPA
